Organism: Homo sapiens
Source: Probes & Drugs

Targets (122):
- ABL1 (ABL proto-oncogene 1, non-receptor tyrosine kinase): biochemical pActivity 6.6
- ACVR1 (activin A receptor type 1): biochemical pActivity 6.4
- ALK (ALK receptor tyrosine kinase): biochemical pActivity 7.0
- AURKA (aurora kinase A): biochemical pActivity 8.4
- BLK (BLK proto-oncogene, Src family tyrosine kinase): biochemical pActivity 7.0
- BRSK1 (BR serine/threonine kinase 1): biochemical pActivity 7.1
- BTK (Bruton tyrosine kinase): biochemical pActivity 6.4
- CAMK1D (calcium/calmodulin dependent protein kinase ID): biochemical pActivity 6.3
- CAMK2A (calcium/calmodulin dependent protein kinase II alpha): biochemical pActivity 5.5
- CAMK2B (calcium/calmodulin dependent protein kinase II beta): biochemical pActivity 5.3
- CAMK2D (calcium/calmodulin dependent protein kinase II delta): biochemical pActivity 6.7
- CAMK2G (calcium/calmodulin dependent protein kinase II gamma): biochemical pActivity 6.6
- CDC42BPA (CDC42 binding protein kinase alpha): biochemical pActivity 5.7
- CDC7 (cell division cycle 7): biochemical pActivity 6.5
- CDK1 (cyclin dependent kinase 1): biochemical pActivity 7.4
- CDK2 (cyclin dependent kinase 2): biochemical pActivity 7.8
- CDK5 (cyclin dependent kinase 5): biochemical pActivity 7.9
- CDK7 (cyclin dependent kinase 7): biochemical pActivity 7.0
- CDK9 (cyclin dependent kinase 9): biochemical pActivity 6.5
- CHEK1 (checkpoint kinase 1): biochemical pActivity 7.8
- CHEK2 (checkpoint kinase 2): biochemical pActivity 7.3
- CLK2 (CDC like kinase 2): biochemical pActivity 6.2
- CLK4 (CDC like kinase 4): biochemical pActivity 6.7
- CSF1R (colony stimulating factor 1 receptor): biochemical pActivity 7.2
- CSNK1D (casein kinase 1 delta): biochemical pActivity 5.5
- CSNK1G1 (casein kinase 1 gamma 1): biochemical pActivity 5.4
- CSNK1G2 (casein kinase 1 gamma 2): biochemical pActivity 5.9
- CSNK2A1 (casein kinase 2 alpha 1): biochemical pActivity 5.8
- DAPK3 (death associated protein kinase 3): biochemical pActivity 6.6
- DCLK1 (doublecortin like kinase 1): biochemical pActivity 5.6
- DYRK1A (dual specificity tyrosine phosphorylation regulated kinase 1A): biochemical pActivity 6.2
- DYRK1B (dual specificity tyrosine phosphorylation regulated kinase 1B): biochemical pActivity 6.4
- DYRK3 (dual specificity tyrosine phosphorylation regulated kinase 3): biochemical pActivity 5.3
- EPHA2 (EPH receptor A2): biochemical pActivity 6.0
- ERBB4 (erb-b2 receptor tyrosine kinase 4): biochemical pActivity 5.6
- FER (FER tyrosine kinase): biochemical pActivity 8.5
- FES (FES proto-oncogene, tyrosine kinase): biochemical pActivity 7.9
- FGFR1 (fibroblast growth factor receptor 1): biochemical pActivity 7.7
- FGFR3 (fibroblast growth factor receptor 3): biochemical pActivity 8.3
- FLT1 (fms related receptor tyrosine kinase 1): biochemical pActivity 8.0
- FRK (fyn related Src family tyrosine kinase): biochemical pActivity 7.1
- GRK5 (G protein-coupled receptor kinase 5): biochemical pActivity 6.2
- GSK3A (glycogen synthase kinase 3 alpha): biochemical pActivity 6.4
- GSK3B (glycogen synthase kinase 3 beta): biochemical pActivity 6.4
- HIPK2 (homeodomain interacting protein kinase 2): biochemical pActivity 6.3
- HIPK4 (homeodomain interacting protein kinase 4): biochemical pActivity 5.2
- IGF1R (insulin like growth factor 1 receptor): biochemical pActivity 7.3
- IKBKE (inhibitor of nuclear factor kappa B kinase subunit epsilon): biochemical pActivity 7.4
- INSR (insulin receptor): biochemical pActivity 7.6
- IRAK1 (interleukin 1 receptor associated kinase 1): biochemical pActivity 7.2
- IRAK4 (interleukin 1 receptor associated kinase 4): biochemical pActivity 6.8
- ITK (IL2 inducible T cell kinase): biochemical pActivity 8.4
- JAK2 (Janus kinase 2): biochemical pActivity 8.4
- JAK3 (Janus kinase 3): biochemical pActivity 7.6
- KDR (kinase insert domain receptor): biochemical pActivity 7.8
- KIT (KIT proto-oncogene, receptor tyrosine kinase): biochemical pActivity 6.6
- LCK (LCK proto-oncogene, Src family tyrosine kinase): biochemical pActivity 6.7
- LIMK1 (LIM domain kinase 1): biochemical pActivity 6.9
- LRRK2 (leucine rich repeat kinase 2): biochemical pActivity 9.2
- LTK (leukocyte receptor tyrosine kinase): biochemical pActivity 7.4
- MAP2K1 (mitogen-activated protein kinase kinase 1): biochemical pActivity 7.0
- MAP2K2 (mitogen-activated protein kinase kinase 2): biochemical pActivity 6.6
- MAP3K20 (mitogen-activated protein kinase kinase kinase 20): biochemical pActivity 6.1
- MAP4K2 (mitogen-activated protein kinase kinase kinase kinase 2): biochemical pActivity 7.4
- MAP4K4 (mitogen-activated protein kinase kinase kinase kinase 4): biochemical pActivity 7.0
- MAP4K5 (mitogen-activated protein kinase kinase kinase kinase 5): biochemical pActivity 7.6
- MAPK1 (mitogen-activated protein kinase 1): biochemical pActivity 6.5
- MAPK12 (mitogen-activated protein kinase 12): biochemical pActivity 5.8
- MAPK13 (mitogen-activated protein kinase 13): biochemical pActivity 5.2
- MAPK8 (mitogen-activated protein kinase 8): biochemical pActivity 6.3
- MAPK9 (mitogen-activated protein kinase 9): biochemical pActivity 6.1
- MARK3 (microtubule affinity regulating kinase 3): biochemical pActivity 7.8
- MATK (megakaryocyte-associated tyrosine kinase): biochemical pActivity 6.2
- MELK (maternal embryonic leucine zipper kinase): biochemical pActivity 6.7
- MET (MET proto-oncogene, receptor tyrosine kinase): biochemical pActivity 7.5
- MINK1 (misshapen like kinase 1): biochemical pActivity 6.8
- MKNK2 (MAPK interacting serine/threonine kinase 2): biochemical pActivity 6.7
- MST1R (macrophage stimulating 1 receptor): biochemical pActivity 7.7
- NEK2 (NIMA related kinase 2): biochemical pActivity 6.1
- NEK4 (NIMA related kinase 4): biochemical pActivity 6.7
- NTRK1 (neurotrophic receptor tyrosine kinase 1): biochemical pActivity 7.0
- NTRK2 (neurotrophic receptor tyrosine kinase 2): biochemical pActivity 7.5
- NTRK3 (neurotrophic receptor tyrosine kinase 3): biochemical pActivity 7.4
- PAK4 (p21 (RAC1) activated kinase 4): biochemical pActivity 7.0
- PDGFRA (platelet derived growth factor receptor alpha): biochemical pActivity 7.0
- PDGFRB (platelet derived growth factor receptor beta): biochemical pActivity 7.2
- PDPK1 (3-phosphoinositide dependent protein kinase 1): biochemical pActivity 7.8
- PHKG2 (phosphorylase kinase catalytic subunit gamma 2): biochemical pActivity 6.6
- PIM3 (Pim-3 proto-oncogene, serine/threonine kinase): biochemical pActivity 5.1
- PKN2 (protein kinase N2): biochemical pActivity 6.3
- PLK1 (polo like kinase 1): biochemical pActivity 5.1
- PLK4 (polo like kinase 4): biochemical pActivity 8.2
- PRKAA1 (protein kinase AMP-activated catalytic subunit alpha 1): biochemical pActivity 7.7
- PRKACA (protein kinase cAMP-activated catalytic subunit alpha): biochemical pActivity 6.9
- PRKCD (protein kinase C delta): biochemical pActivity 5.5
- PRKCG (protein kinase C gamma): biochemical pActivity 6.1
- PRKCQ (protein kinase C theta): biochemical pActivity 5.9
- PRKD2 (protein kinase D2): biochemical pActivity 7.2
- PRKD3 (protein kinase D3): biochemical pActivity 7.1
- PRKX (protein kinase cAMP-dependent X-linked catalytic subunit): biochemical pActivity 6.0
- PTK2 (protein tyrosine kinase 2): biochemical pActivity 8.1
- PTK6 (protein tyrosine kinase 6): biochemical pActivity 6.2
- RET (ret proto-oncogene): biochemical pActivity 8.5
- ROCK1 (Rho associated coiled-coil containing protein kinase 1): biochemical pActivity 6.6
- ROCK2 (Rho associated coiled-coil containing protein kinase 2): biochemical pActivity 6.8
- ROS1 (ROS proto-oncogene 1, receptor tyrosine kinase): biochemical pActivity 7.5
- RPS6KA3 (ribosomal protein S6 kinase A3): biochemical pActivity 8.0
- RPS6KB1 (ribosomal protein S6 kinase B1): biochemical pActivity 6.9
- SGK2 (serum/glucocorticoid regulated kinase 2): biochemical pActivity 6.4
- SLK (STE20 like kinase): biochemical pActivity 7.7
- SRC (SRC proto-oncogene, non-receptor tyrosine kinase): biochemical pActivity 7.2
- SRPK1 (SRSF protein kinase 1): biochemical pActivity 5.7
- STK17A (serine/threonine kinase 17a): biochemical pActivity 8.5
- STK3 (serine/threonine kinase 3): biochemical pActivity 7.3
- SYK (spleen associated tyrosine kinase): biochemical pActivity 7.5
- TAOK1 (TAO kinase 1): biochemical pActivity 7.0
- TBK1 (TANK binding kinase 1): biochemical pActivity 7.9
- TNK2 (tyrosine kinase non receptor 2): biochemical pActivity 7.2
- TSSK1B (testis specific serine kinase 1B): biochemical pActivity 7.3
- TSSK2 (testis specific serine kinase 2): biochemical pActivity 6.6
- TYK2 (tyrosine kinase 2): biochemical pActivity 7.9
- TYRO3 (TYRO3 protein tyrosine kinase): biochemical pActivity 6.9

Compound: PF-03814735
